# glycoside catabolic process

Organism: Homo sapiens
Source: Harmonizome dataset GO Biological Process Annotations 2023
Set type: biological process
Association: gene-biological process associations from curated gene annotations
Measurement: association by literature curation

The chemical reactions and pathways resulting in the breakdown of glycosides, compounds in which a glycosyl group is substituted into a hydroxyl, thiol or selenol group in another compound. (Gene Ontology, GO_0016139)

Genes (8):
- ABHD10 (abhydrolase domain containing 10, depalmitoylase)
- NAGA (alpha-N-acetylgalactosaminidase)
- GBA2 (glucosylceramidase beta 2)
- GUSB (glucuronidase beta)
- GLA (galactosidase alpha)
- FUCA2 (alpha-L-fucosidase 2)
- FUCA1 (alpha-L-fucosidase 1)
- GBA3 (glucosylceramidase beta 3 (gene/pseudogene))

Link: http://amigo.geneontology.org/amigo/term/GO_0016139
